Organism: Homo sapiens
Source: Harmonizome
Statements describing functions of genes distilled from biomedical publications

## extracranial
Genes: APOA1, APOE, BRAF, CRP, LDHA

## leukoplakias
Genes: CD44, CDKN2A, CYP1A1, EGFR, MKI67, TP53

## d52
Genes: ABCF3, CAMK2D, TPD52, TPD52L1, TPD52L2, TSHR

## plu1
Genes: FOXG1, KAT5, KDM5B, PAX9

## xmap215
Genes: CLASP1, CLIP1, MAPRE2

## oc90
otoconin 90.  (NCBI Entrez Gene Database, 729330)
Genes: OC90, OTOL1

## dhrs4
dehydrogenase/reductase (SDR family) member 4.  (NCBI Entrez Gene Database, 10901)
Genes: DHRS2, DHRS4, DHRS4L1, DHRS4L2

## dilute
Genes: ACP3, ELN, TPSAB1

## couptf
Genes: NR2F1, NR2F2

## zfp57
ZFP57 zinc finger protein. The protein encoded by this gene is a zinc finger protein containing a KRAB domain. Studies in mouse suggest that this protein may function as a transcriptional repressor. Mutations in this gene have been associated with transient neonatal diabetes mellitus type 1 (TNDM1).[provided by RefSeq, Sep 2009] (NCBI Entrez Gene Database, 346171)
Genes: CPT1A, CPT1C, IGF2, ZFP57

## d302h
Genes: BRCA1, BRCA2, CASP8

## tfiiird1
Genes: GTF2I, GTF2IRD1, KDR

## reninangiotensisn
Genes: ACE, AGT, AGTR1

## znf644
zinc finger protein 644. The protein encoded by this gene is a zinc finger transcription factor that may play a role in eye development. Defects in this gene have been associated with high myopia. Three transcript variants encoding two different isoforms have been found for this gene. [provided by RefSeq, Aug 2011] (NCBI Entrez Gene Database, 84146)
Genes: CENPI, CTSH, P3H2, SCO2, SLC39A5, ZNF644

## trpm5
Genes: AZIN1, TRPA1, TRPM5

## telomereinitiated
Genes: TERF2, TP53

## trailinducedapoptosis
Genes: SP1, TNFRSF10B, TNFSF10

## tubb6
tubulin, beta 6 class V.  (NCBI Entrez Gene Database, 84617)
Genes: LRRK2, TUBB, TUBB4A, TUBB6

## ksr2
kinase suppressor of ras 2.  (NCBI Entrez Gene Database, 283455)
Genes: IL2, KSR2, MIR31, ORAI1, PPP3CA, STIM1

## snu16
Genes: ACVR1, CDKN1A, SMAD7

## sema4c
sema domain, immunoglobulin domain (Ig), transmembrane domain (TM) and short cytoplasmic domain, (semaphorin) 4C.  (NCBI Entrez Gene Database, 54910)
Genes: ERBIN, SEMA4C

## nolc1
nucleolar and coiled-body phosphoprotein 1.  (NCBI Entrez Gene Database, 9221)
Genes: MDM2, NOLC1, TP53

## nectin4
Genes: ADAM17, CD46, NECTIN1, NECTIN4

## fcrl2
Genes: FCRL2, FCRLB

## xonfat5
Genes: NFAT5, XDH

## fam134c
family with sequence similarity 134, member C.  (NCBI Entrez Gene Database, 162427)
Genes: BRK1, ENOX1, RETREG3, NRF1

## cyp1b1ltbp2
Genes: CYP1B1, LTBP2

## hec
Genes: HOPX, NDC80

## tff13
Genes: TFF1, TFF2, TFF3

## volatile
Genes: CHRFAM7A, CXCL8, GRIN1, GRIN2B, HMOX1, TNF


Collection: GeneRIF Biological Term Annotations
